# monoacylglycerol metabolism

Organism: Saccharomyces cerevisiae
Source: YeastCyc, ConsensusPathDB

Genes (3):
DGA1, MGL2, YJU3
